# ubiquitin protein ligase activity

Organism: Candida parapsilosis CDC317
Source: Gene Ontology annotations
Aspect: molecular function
Evidence codes: IEA electronic annotation

Catalysis of the transfer of ubiquitin to a substrate protein via the reaction X-ubiquitin + S = X + S-ubiquitin, where X is either an E2 or E3 enzyme, the X-ubiquitin linkage is a thioester bond, and the S-ubiquitin linkage is an amide bond: an isopeptide bond between the C-terminal glycine of ubiquitin and the epsilon-amino group of lysine residues in the substrate or, in the linear extension of ubiquitin chains, a peptide bond the between the C-terminal glycine and N-terminal methionine of ubiquitin residues.

Genes annotated directly: enables, IEA (15):
- CPAR2_101090 (uncharacterized protein)
- CPAR2_203020 (E3 ubiquitin-protein ligase)
- CPAR2_205220 (uncharacterized protein)
- CPAR2_213440 (DNA helicase)
- CPAR2_303960 (E2 ubiquitin-conjugating protein)
- CPAR2_400830 (putative ubiquitin-protein ligase)
- CPAR2_402560 (ubiquitin-ubiquitin ligase)
- CPAR2_603430 (ubiquitin-protein ligase)
- CPAR2_701190 (phosphatidylinositol-3-phosphate-binding ubiquitin-protein ligase)
- CPAR2_806780 (uncharacterized protein)
- CPAR2_807940 (E3 ubiquitin-protein ligase)
- HRT1 (SCF ubiquitin ligase complex subunit)
- RAD18 (E3 ubiquitin-protein ligase)
- TRY3 (Try3p)
- UBR1 (E3 ubiquitin-protein ligase)

Identifier: GO:0061630
Synonyms: protein ubiquitination activity; ubiquitin ligase activity
Parent terms: is a ubiquitin-protein transferase activity; is a ubiquitin-like protein ligase activity
Child terms with annotated genes: histone ubiquitin ligase activity (1)
